Organism: Mus musculus
Source: miEAA, NPInter mature

microRNAs (45):
mmu-miR-103-3p, mmu-miR-107-3p, mmu-miR-10b-5p, mmu-miR-1192, mmu-miR-1224-5p, mmu-miR-1251-5p, mmu-miR-141-3p, mmu-miR-149-5p, mmu-miR-153-3p, mmu-miR-181a-5p, mmu-miR-181b-5p, mmu-miR-181c-5p, mmu-miR-181d-5p, mmu-miR-193a-3p, mmu-miR-193b-3p, mmu-miR-196a-5p, mmu-miR-199b-5p, mmu-miR-200a-3p, mmu-miR-206-3p, mmu-miR-217-5p, mmu-miR-290a-5p, mmu-miR-292a-5p, mmu-miR-293-5p, mmu-miR-30e-5p, mmu-miR-338-3p,
mmu-miR-378a-3p, mmu-miR-431-5p, mmu-miR-433-3p, mmu-miR-448-3p, mmu-miR-490-3p, mmu-miR-495-3p, mmu-miR-497a-5p, mmu-miR-5127, mmu-miR-532-5p, mmu-miR-542-3p, mmu-miR-544-5p, mmu-miR-582-5p, mmu-miR-6339, mmu-miR-6353, mmu-miR-6382, mmu-miR-6386, mmu-miR-6539, mmu-miR-668-3p, mmu-miR-682, mmu-miR-760-3p

microRNA set: NONMMUG011411
